PMC8375304-Table 5.XLSX-Reactome up-regulated-Unnamed 18
Homo sapiens, Enrichr library Rummagene signatures

Study: PMC8375304
Set type: gene sets mined from supplementary tables of open-access papers
Resource: https://rummagene.com/

Labelled up (11):
- PFN2 (profilin 2)
- MYH9 (myosin heavy chain 9)
- ATIC (5-aminoimidazole-4-carboxamide ribonucleotide formyltransferase/IMP cyclohydrolase)
- RPS16 (ribosomal protein S16)
- RPS4X (ribosomal protein S4 X-linked)
- RPL7A (ribosomal protein L7a)
- CCT5 (chaperonin containing TCP1 subunit 5)
- RPS19 (ribosomal protein S19)
- VNN1 (vanin 1)
- RPS18 (ribosomal protein S18)
- TUBA1A (tubulin alpha 1a)
